Organism: Homo sapiens
Source: miEAA, GO Annotations indirect mature

microRNAs (43):
- hsa-miR-23b-3p
- hsa-miR-4736
- hsa-miR-122-3p
- hsa-miR-944
- hsa-miR-6739-3p
- hsa-miR-4722-3p
- hsa-miR-1206
- hsa-miR-4279
- hsa-miR-6808-5p
- hsa-miR-5007-3p
- hsa-miR-183-5p
- hsa-miR-369-3p
- hsa-miR-517a-3p
- hsa-miR-4514
- hsa-miR-16-5p
- hsa-miR-4297
- hsa-miR-24-3p
- hsa-miR-3614-3p
- hsa-miR-1976
- hsa-miR-375-3p
- hsa-miR-374b-5p
- hsa-miR-6727-3p
- hsa-miR-124-3p
- hsa-miR-940
- hsa-miR-3691-3p
- hsa-miR-517c-3p
- hsa-miR-10a-5p
- hsa-miR-374a-5p
- hsa-miR-3665
- hsa-miR-21-5p
- hsa-miR-4692
- hsa-miR-103a-3p
- hsa-miR-6747-3p
- hsa-miR-6853-3p
- hsa-miR-3613-3p
- hsa-miR-5692b
- hsa-miR-5692a
- hsa-miR-335-5p
- hsa-miR-5692c
- hsa-miR-541-5p
- hsa-miR-6893-5p
- hsa-miR-5581-5p
- hsa-miR-5697

microRNA set: regulation of ubiquitin-dependent protein catabolic process (GO:2000058)
